# alpha thalassemia spectrum

Organism: Homo sapiens
Source: GenCC gene-disease validity submissions

Genes (2):
- HBA1 (hemoglobin subunit alpha 1): definitive (semidominant, Ambry Genetics); strong (autosomal recessive, Labcorp Genetics (formerly Invitae)) PMID:20301608 PMID:27199182; strong (autosomal recessive, PanelApp Australia); definitive (autosomal recessive, Natera)
- HBA2 (hemoglobin subunit alpha 2): strong (autosomal recessive, Labcorp Genetics (formerly Invitae)) PMID:20301608 PMID:27199182; strong (autosomal recessive, PanelApp Australia); definitive (autosomal recessive, Natera)

Identifier: MONDO:0011399
